Organism: Mus musculus
Source: miEAA, GO Annotations indirect mature

microRNAs (39):
- mmu-let-7i-5p
- mmu-miR-124-3p
- mmu-miR-130b-3p
- mmu-miR-142a-3p
- mmu-miR-146a-5p
- mmu-miR-150-5p
- mmu-miR-181b-5p
- mmu-miR-188-5p
- mmu-miR-1894-5p
- mmu-miR-19b-3p
- mmu-miR-203-3p
- mmu-miR-204-5p
- mmu-miR-211-5p
- mmu-miR-223-3p
- mmu-miR-297a-5p
- mmu-miR-297b-5p
- mmu-miR-297c-5p
- mmu-miR-29b-2-5p
- mmu-miR-30e-5p
- mmu-miR-31-5p
- mmu-miR-3103-3p
- mmu-miR-329-3p
- mmu-miR-3473d
- mmu-miR-362-3p
- mmu-miR-375-3p
- mmu-miR-410-5p
- mmu-miR-425-5p
- mmu-miR-466f-3p
- mmu-miR-466i-3p
- mmu-miR-466q
- mmu-miR-467f
- mmu-miR-489-3p
- mmu-miR-505-5p
- mmu-miR-5112
- mmu-miR-669f-3p
- mmu-miR-674-5p
- mmu-miR-692
- mmu-miR-694
- mmu-miR-98-5p

microRNA set: positive regulation of interleukin-17 production (GO:0032740)
